Organism: Homo sapiens
Source: ChEA3 tissue library, adipose
Content: genes co-expressed with the factor in samples of this tissue

Co-expressed genes (300):
ADAR, NFATC4, ZNF783, ZDHHC7, ASAP3, ENTPD4, TEP1, FKBP9, PDGFRB, STK36, FCHSD1, C6orf89, ZNFX1, MMS19, ZNF516, CEP164, GLG1, SETDB1, ZNF496, MAN2A1, PIGG, FAM20A, CTSK, C1R, CMTR1,
PRRX1, SEC31A, WIPI1, C15orf62, ATP8B2, EPSTI1, NRP2, BBS1, UBA7, WDR27, SUGP2, H6PD, TXLNA, C1S, IFT80, MTHFR, MTMR11, MYO1E, RP4-800G7.2, GPR161, LRP11, PDGFRA, WDFY1, CD109, SNX33,
ZFYVE1, CUL7, KIRREL1, PRSS53, PARP14, MYOF, PIP4K2B, RIPOR3, ADAM33, STRADA, ACIN1, MMP2, POLG2, ZNF862, ARHGAP1, GPR107, SLC11A2, CTDSP2, KDM5B, RBFOX2, C1RL, MOV10, IFT140, ABCC1, VPS39,
ABR, SUPT5H, HDLBP, FAM168A, SFXN3, ZHX3, RAF1, VGLL3, FAM114A1, TRAFD1, DTX3L, ELF4, MBD1, AHNAK2, SH3PXD2B, NIPAL2, ZBTB40, PARP9, TMEM127, TP53BP1, SAMD9L, SLC2A10, KLHL36, PAPPA, BTN2A3P,
WDR6, LAMC1, STAT6, CDK13, HEPH, HDAC7, TTC7A, DPY19L3, KIAA0753, MAU2, CBLN3, STAT1, LAMB2, CHD3, BRD2, ASXL1, ZNF618, LPAR1, SLC16A5, XPC, STK11IP, INTS3, CORO6, TIMP2, ZNF841,
WDR19, JOSD1, PPM1K, VAMP1, SLC38A2, USP35, PCYOX1L, TAP2, CNTROB, XAF1, CABIN1, KATNIP, CCNL2, SLC36A1, GPAT4, MICAL1, ZBTB38, SLC38A7, FAP, TBC1D2B, PLPP3, SLC35E2B, ADARB1, UBN1, ATRN,
NT5C2, NCOA3, ZNF263, RGL4, MUSK, GBF1, LAMP1, ADPGK, ABCC5, PRRC1, SEMA5A, SLC34A3, UAP1L1, BTN3A1, NID1, PLSCR1, KHNYN, PLEKHG4, CYB561D1, ARMC9, BTN3A3, FGF7, IGF2R, TRIM26, ELP2,
EVC, TTLL3, PIGCP1, HMCN1, SLC26A6, ZMAT3, PAM, EXOG, PI4KA, TRAM2, ZCCHC14, ZFYVE26, TMEM248, RNF216, AVIL, DLG5, MAST2, DSE, UBE2L6, KIDINS220, HMGXB3, YEATS2, LRCH2, WDR55, TBC1D3P5,
GCN1, VAT1, KDM2A, POGK, COL14A1, AC000078.5, ROR2, ARHGAP24, EXOC7, WEE1, ARAP1, IFI16, RASSF8, PLEKHM1, CNOT12, PI4K2A, SLC9A5, SMCR8, BNC2, PLD2, SHC3, IFI44, SLC35F5, TRIM5, TMEM39A,
MX2, ATG2B, MTMR1, TGIF1, LAMA1, DENND5A, TRIM22, CNTN3, MBTPS1, REV3L, ZSCAN23, RP11-494K3.2, OLFML3, DPYSL3, EPG5, IFIT5, RECQL5, DAB2, SEC16A, LMBR1L, SS18L1, UBE2D3P3, SHFL, TMEM92, ST3GAL5,
MTR, IGF1R, ANKRD28, TRANK1, TMEM43, FCF1P5, NOD1, TRIM65, ZNF274, MPZL1, DDX60, RNF213, SYNGAP1, APBB3, SART3, ABHD2, MYO9B, TMPRSS9, WASH5P, POFUT4, NLRC5, INPP4A, MTCL1, DCAF7, CRAMP1,
CYB561A3, KIAA0513, GGA3, GIT2, TSPYL4, IKBKB, SAMD9, TUBGCP6, EIF2AK2, DELE1, SLC7A14, GS1-124K5.10, FBLN2, USP22, IL1R1, TRAF1, NOTCH2, DIO1, CBLB, ZNF623, CLIP2, RAB31, ZKSCAN8, PSAP, SLC12A4

Transcription factor: STAT2 (signal transducer and activator of transcription 2)
